TP53I11 (Homo sapiens): relations recorded in curated interaction databases

TP53I11 interacts with ATXN1 (IntAct/BioGRID) [PMID 23275563]; BCAP31 (BioGRID) [PMID 34079125]; ELOVL5 (BioGRID) [PMID 34079125]; EMD (BioGRID) [PMID 34079125]; ESR1 (IntAct/BioGRID) [PMID 31527615]; ESR2 (BioGRID) [PMID 29509190]; GNB1 (BioGRID) [PMID 35271311]; HNRNPL (BioGRID) [PMID 28611215]; HRAS (IntAct) [PMID 30194290]; HSD17B11 (BioGRID) [PMID 34079125]; HSD3B7 (BioGRID) [PMID 34079125]; KRAS (IntAct/BioGRID) [PMID 30194290]; MANSC1 (IntAct/BioGRID) [PMID 28514442, 33961781]; MAPT (IntAct) [PMID 35063084]; NIPAL1 (BioGRID) [PMID 33961781]; NRAS (IntAct/BioGRID) [PMID 30194290]; RAB11A (BioGRID) [PMID 35271311]; RIGI (BioGRID) [PMID 32513696]; RNF4 (BioGRID) [PMID 29180619]; RPN1 (BioGRID) [PMID 34079125]; RPN2 (BioGRID) [PMID 34079125]; SEC61B (BioGRID) [PMID 34079125]; SEC62 (BioGRID) [PMID 34079125]; SLC13A1 (BioGRID) [PMID 18407958]; SSR1 (BioGRID) [PMID 34079125].
TP53I11 interacts with TCTN2 (IntAct/BioGRID) [PMID 26638075]; TCTN3 (IntAct/BioGRID) [PMID 26638075]; TP53 (BioGRID) [PMID 32807901]; TSPAN8 (BioGRID) [PMID 33961781]; YIPF3 (IntAct/BioGRID) [PMID 28514442].